RPPH1
Homo sapiens, miEAA, NPInter precursor

microRNAs (6):
hsa-mir-137, hsa-mir-32, hsa-mir-658, hsa-mir-122, hsa-mir-29c, hsa-mir-3960
